# Mesothelial Cell Of Visceral peritoneum - Large Intestine

Organism: Homo sapiens
Source: Enrichr library HuBMAP ASCTplusB augmented 2022
Set type: marker genes of a cell type
Resource: https://hubmapconsortium.github.io/ccf-asct-reporter/

Genes (103):
- CALB2 (calbindin 2)
- KRT18 (keratin 18)
- KRT8 (keratin 8)
- RP11-270B14.1
- RP11-270C12.3
- RP11-270F18.2
- RP11-270L13.1
- RP11-270M14.1
- RP11-271C24.3
- RP11-271K11.1
- RP11-271K11.5
- RP11-271K11.6
- RP11-272G22.1
- RP11-272G22.2
- RP11-272G22.3
- RP11-272J7.6
- RP11-272L13.2
- RP11-272L13.4
- RP11-272M24.2
- RP11-272P10.3
- RP11-273P3.1
- RP11-274B18.3
- RP11-274B21.1
- RP11-274B21.12
- RP11-274B21.13
- RP11-274B21.2
- RP11-274B21.3
- RP11-274B21.4
- RP11-274B21.5
- RP11-274E6.1
- RP11-274E7.1
- RP11-274E7.2
- RP11-274J15.2
- RP11-281B1.2
- RP11-281H11.2
- RP11-281J9.1
- RP11-281O15.2
- RP11-281O15.5
- RP11-281O15.7
- RP11-281P11.1
- RP11-282M16.1
- RP11-282M24.1
- RP11-283C24.2
- RP11-284B18.3
- RP11-284H12.1
- RP11-284L19.1
- RP11-285A15.1
- RP11-285M22.2
- RP11-286B5.1
- RP11-286H14.1
- RP11-286H14.2
- RP11-286H14.4
- RP11-286N22.8
- RP11-287D1.3
- RP11-287F9.1
- RP11-287J9.1
- RP11-288C17.1
- RP11-288C17.3
- RP11-288D15.1
- RP11-288E14.2
- RP11-288G3.3
- RP11-288G3.4
- RP11-288H12.3
- RP11-288K12.1
- RP11-289A15.1
- RP11-289E15.1
- RP11-289I10.2
- RP11-289I10.3
- RP11-289K10.1
- RP11-28B23.1
- RP11-28O3.1
- RP11-28P17.3
- RP11-290D2.5
- RP11-290H9.2
- RP11-290I21.2
- RP11-290L1.4
- RP11-290L1.6
- RP11-290L1.7
- RP11-290L7.3
- RP11-290L7.5
- RP11-290O12.1
- RP11-290P14.2
- RP11-291C6.1
- RP11-291H24.1
- RP11-291L19.1
- RP11-291L22.9
- RP11-291O7.1
- RP11-292B8.2
- RP11-292I17.1
- RP11-292K15.1
- RP11-292K15.2
- RP11-293A21.2
- RP11-293B20.2
- RP11-293B7.1
- RP11-293D9.2
- RP11-293F5.8
- RP11-293G6__B.8
- RP11-293I14.2
- RP11-293K19.1
- RP11-294C11.1
- RP11-294C11.10
- RP11-294C11.11
- RP11-294C11.3
